keratosis pilaris atrophicans
Mus musculus, Alliance of Genome Resources disease annotations

An ichthyosis that is characterized by perifollicular keratosis and inflammation that progresses to atrophy and scarring of the facial skin.

Identifier: DOID:0080751
Synonyms: KPA
Parent terms: is a autosomal recessive disease; is a ichthyosis
Child terms with annotated genes: keratosis follicularis spinulosa decalvans (2)
Evidence codes: IEA electronic annotation

Associated genes (1):
- Lrp1 (low density lipoprotein receptor-related protein 1): implicated via orthology, IEA based on LRP1 (Hsa)

Further genes annotated to more specific terms (2):
Gnpnat1 Mbtps2
